Organism: Saccharomyces cerevisiae S288C
Source: Gene Ontology annotations
Aspect: biological process
Evidence codes: IBA biological aspect of ancestor; IEA electronic annotation; IMP mutant phenotype

Genes annotated directly (23):
- DXO1 (Dxo1p): involved in, IMP PMID:35140172
- LAS1 (rRNA-processing protein LAS1): involved in, IMP PMID:22083961; IBA
- NOP2 (rRNA (cytosine-C5-)-methyltransferase NOP2): involved in, IBA
- RBP95 (RNA-binding ribosome assembly factor RBP95): involved in, IMP (part of ribosomal large subunit biogenesis) PMID:36018804
- RPF1 (rRNA-binding ribosome biosynthesis protein RPF1): involved in, IBA
- RPF2 (rRNA-binding ribosome biosynthesis protein RPF2): involved in, IEA
- RPL14A (60S ribosomal protein eL14 RPL14A): involved in, IMP (part of ribosomal large subunit assembly) PMID:29788267
- RPL14B (60S ribosomal protein eL14 RPL14B): involved in, IMP (part of ribosomal large subunit assembly) PMID:29788267
- RPL15A (60S ribosomal protein eL15 RPL15A): involved in, IMP PMID:37865285
- RPL15B (60S ribosomal protein eL15 RPL15B): involved in, IMP PMID:37865285
- RPL16A (60S ribosomal protein uL13 RPL16A): involved in, IMP PMID:27374275; IEA
- RPL16B (60S ribosomal protein uL13 RPL16B): involved in, IMP PMID:27374275; IEA
- RPL36A (60S ribosomal protein eL36 RPL36A): involved in, IMP PMID:37865285; IEA
- RPL36B (60S ribosomal protein eL36 RPL36B): involved in, IMP PMID:37865285; IEA
- RPL7A (60S ribosomal protein uL30 RPL7A): involved in, IMP PMID:22893726; IEA
- RPL7B (60S ribosomal protein uL30 RPL7B): involved in, IMP PMID:22893726; IEA
- RPL8A (60S ribosomal protein eL8 RPL8A): involved in, IMP PMID:22893726; IBA
- RPL8B (60S ribosomal protein eL8 RPL8B): involved in, IMP PMID:22893726; IBA
- SNF6 (Snf6p): involved in, IMP PMID:23437238
- SNR190 (ncRNA): involved in, IMP (part of ribosomal large subunit biogenesis) PMID:34686656
- SPB4 (ATP-dependent RNA helicase SPB4): involved in, IMP PMID:2408148; IBA
- TIF6 (translation initiation factor 6): involved in, IBA
- TRM112 (RNA methylation protein TRM112): involved in, IMP PMID:22956767; IBA

Further genes annotated to more specific terms (48):
- BCD1 (Bcd1p)
- BRX1 (ribosome biogenesis protein BRX1)
- CIC1 (Cic1p)
- DBP10 (ATP-dependent RNA helicase DBP10)
- DBP3 (RNA-dependent ATPase DBP3)
- DBP6 (putative ATP-dependent RNA helicase DBP6)
- DBP7 (putative ATP-dependent RNA helicase)
- DBP9 (ATP-dependent DNA/RNA helicase)
- ERB1 (ribosome biogenesis protein ERB1)
- GRC3 (polynucleotide 5'-hydroxyl-kinase)
- HAS1 (ATP-dependent RNA helicase HAS1)
- HIT1 (Hit1p)
- IPI1 (Ipi1p)
- MAK11 (Mak11p)
- MAK16 (ribosome biosynthesis protein MAK16)
- MAK5 (ATP-dependent RNA helicase)
- MRH4 (ATP-dependent RNA helicase)
- NIP7 (ribosome biosynthesis protein NIP7)
- NOP12 (rRNA-processing protein NOP12)
- NOP15 (rRNA-binding ribosome biosynthesis protein NOP15)
- NOP4 (mRNA-binding ribosome biosynthesis protein NOP4)
- NOP53 (Nop53p)
- NOP7 (mRNA-binding ribosome synthesis protein NOP7)
- NOP8 (Nop8p)
- NSA2 (rRNA-processing protein NSA2)
- NUG1 (RNA-binding GTPase NUG1)
- PRP43 (DEAH-box ATP-dependent RNA helicase PRP43)
- RAI1 (decapping nuclease)
- RAT1 (ssRNA exonuclease RAT1)
- RLP7 (Rlp7p)
- RPL17A (60S ribosomal protein uL22 RPL17A)
- RPL17B (60S ribosomal protein uL22 RPL17B)
- RPL35A (60S ribosomal protein uL29 RPL35A)
- RPL35B (60S ribosomal protein uL29 RPL35B)
- RPL37A (60S ribosomal protein eL37 RPL37A)
- RPL37B (60S ribosomal protein eL37 RPL37B)
- RPS26A (40S ribosomal protein eS26 RPS26A)
- RPS26B (40S ribosomal protein eS26 RPS26B)
- RRP15 (rRNA-processing protein RRP15)
- RRP17 (rRNA-processing protein RRP17)
- RRP5 (Rrp5p)
- SPB1 (27S pre-rRNA (guanosine2922-2'-O)-methyltransferase)
- SSF1 (rRNA-binding ribosome biosynthesis protein)
- SSF2 (rRNA-binding ribosome biosynthesis protein)
- TOM1 (E3 ubiquitin-protein ligase TOM1)
- TSR2 (Tsr2p)
- URB1 (Urb1p)
- YTM1 (Ytm1p)

GO term: maturation of LSU-rRNA
Any process involved in the maturation of a precursor Large SubUnit (LSU) ribosomal RNA (rRNA) molecule into a mature LSU-rRNA molecule.
Identifier: GO:0000470
Parent terms: is a rRNA processing; part of ribosomal large subunit biogenesis
Child terms with annotated genes: maturation of LSU-rRNA from tricistronic rRNA transcript (SSU-rRNA, 5.8S rRNA, LSU-rRNA) (55)
